rRNA (adenine-N1-)-methyltransferase activity
Schizosaccharomyces pombe, Gene Ontology annotations

Catalysis of the reaction: S-adenosyl-L-methionine + adenine(645) in 25S rRNA = S-adenosyl-L-homocysteine + N(1)-methyladenine(645) in 25S rRNA.

Identifier: GO:0106142
Parent terms: is a rRNA (adenine) methyltransferase activity
Aspect: molecular function
Evidence codes: IBA biological aspect of ancestor; IEA electronic annotation; IGI genetic interaction

Genes annotated directly (1):
- rrp8 (rRNA methyltransferase Rrp8): enables, IGI with SGD:S000002490 (has input SO:0001002) PMID:30093689; IEA; IBA
